GO term: prolactin secretion
Species: Homo sapiens
Database: Gene Ontology annotations
Description: The regulated release of prolactin, a peptide hormone that stimulates lactation, from secretory granules in the anterior pituitary.
Identifier: GO:0070459
Parent terms: is a protein secretion; is a peptide hormone secretion
Aspect: biological process
Evidence codes: IEA electronic annotation; ISS sequence or structural similarity

Genes annotated directly (2):
- TACR2 (tachykinin receptor 2): involved in, IEA
- VIP (vasoactive intestinal peptide): involved in, ISS
